SP5 (Homo sapiens): relations recorded in curated interaction databases

SP5 interacts with NKX3-1 (BioGRID) [PMID 16201967]; PRKN (BioGRID) [PMID 35256949]; ZRANB1 (BioGRID) [PMID 35944360].